GO term: RQC-trigger complex
Species: Danio rerio
Database: Gene Ontology annotations
Description: A ribosome disassembly complex which dissociates stalled ribsome subunits as part of the ribosome quality control pathway. RQT complex is composed of a RNA helicase-family protein yeast Rqt2 (human ASCC3), a ubiquitin-binding protein yeast Rqt3, (human ASCC2), and Rqt4 (human TRIP4). The human complex has an additional component protein ASCC1 and can act as a transcriptional coactivator by interacting with transcription factors such as NF-kappa B.
Identifier: GO:0180022
Synonyms: activating signal cointegrator 1 complex; ASC-1 complex; RQT complex
Parent terms: is a protein-containing complex
Aspect: cellular component
Evidence codes: IBA biological aspect of ancestor; IEA electronic annotation

Genes annotated directly (1):
- trip4 (thyroid hormone receptor interactor 4): part of, IEA; IBA
